Organism: Bos taurus
Source: Gene Ontology annotations
Aspect: molecular function
Evidence codes: IEA electronic annotation

Genes annotated directly (1):
- BLTP3B (bridge-like lipid transfer protein family member 3B): enables, IEA

GO term: GARP complex binding
Binding to a GARP complex.
Identifier: GO:0062069
Parent terms: is a protein-containing complex binding
